integrin alpha4-beta7 complex
Gallus gallus, Gene Ontology annotations

An integrin complex that comprises one alpha4 subunit and one beta7 subunit.

Identifier: GO:0034669
Synonyms: alpha4-beta7 integrin complex
Parent terms: is a integrin complex
Aspect: cellular component
Evidence codes: IBA biological aspect of ancestor; IEA electronic annotation

Genes annotated directly (2):
- ITGA4 (integrin subunit alpha 4): part of, IBA; IEA
- LOC107049666 (integrin beta-7-like): part of, IEA
